Organism: Pseudomonas aeruginosa PAO1
Source: Gene Ontology annotations
Aspect: molecular function
Evidence codes: IEA electronic annotation

Genes annotated directly (1):
- pssA (phosphatidylserine synthase): enables, IEA

GO term: CDP-diacylglycerol-serine O-phosphatidyltransferase activity
Catalysis of the reaction: CDP-diacylglycerol + L-serine = CMP + O-sn-phosphatidyl-L-serine.
Identifier: GO:0003882
Parent terms: is a CDP-alcohol phosphatidyltransferase activity
